Transcription factor: EVX2 (even-skipped homeobox 2)
Species: Homo sapiens
Database: ChEA3 tissue library, breast
Content: genes co-expressed with the factor in samples of this tissue

Co-expressed genes (300):
CYP4F9P, C3orf22, PLET1, RPS2P55, KRTAP19-8, RP11-12M9.3, GSG1L2, ACSM4, TCEAL4P1, LCE4A, RP5-996D20.3, RP11-424E7.6, OR7E89P, RP11-545E8.1, MS4A2, OR5B2, IFNWP15, OR2A13P, RP11-48L13.1, OR4F4, IGHVII-60-1, FABP12P1, TGM7, RP4-775C13.3, OR2T29,
TRBV5-3, BOD1P2, OR4N5, BRD9P1, DPPA5P2, EPHB6, OR5AK1P, OR5AW1P, RP5-944M2.4, RP11-61F5.1, RP11-348M3.6, RP11-342M1.7, PGGT1BP2, OR2AP1, AC004985.12, RP11-460E7.9, RPL12P23, RP3-388N15.2, MED28, OR2H4P, RP1-101G11.2, RARRES2P5, DUXAP4, RP11-646E18.3, OR2T5,
DCAF13P2, DNAJA1P4, CLUHP6, TRIM64DP, TEX21P, THA1P, PHB1P10, DDX39AP1, OR9A1P, KCNA10, CTD-2623H2.7, IGHV3OR16-6, RP11-713C19.1, NEU2, RP11-736I10.2, RP11-41L14.1, OR5BE1P, RP11-118B18.3, KRTAP16-1, FTLP15, DNMT3L, SPDYE20P, CLCP2, FAM90A27P, OR2T2,
IGKV1-35, RP11-655G22.2, KRTAP9-1, SCRT2, OR7G2, OR2AD1P, ACTRT1, RPL3P9, AC022210.2, RPSAP71, RP11-176H8.3, RP11-336N8.1, AP000797.1, UGT2A3P7, GPR101, RHBDL1, UBFD1P1, ZSWIM2, ADAMTS7P1, SYPL2, FGFR3P5, IGKV2D-24, RP11-332P22.2, SLC22A4, RPL36P18,
IGKV3D-7, CTD-2535L24.2, AC103564.6, PHB1P1, OR1D5, AC096649.1, PES1P1, RP11-1K3.1, RP11-775L16.1, ZBED1P1, KRT128P, PKHD1, OR5A2, EFL1P2, RP11-206P5.2, OR5L2, CNOT3, RP11-12D5.4, ZFC3H1, ACKR5, BTNL3, ZKSCAN7P1, SPATA31D1, ATF4P3, LMX1A,
RP3-508D13.1, GS1-590J6.2, IGHVIII-25-1, OR5L1, TSR2, DNM1P32, RP11-659G9.1, NUTM2HP, RP11-160C18.4, FTH1P26, RP11-684B2.3, VN1R64P, KPRP, OCM2, OR2X1P, RP11-738O11.9, DACT2, PSG6, RP3-406C18.1, CFC1, RP11-420H19.2, SLC6A19, NGB, RP3-359N14.1, RP11-38O23.3,
RP11-583F24.5, LCE2C, OR7E90P, RPL7P51, MRPS21P6, FECHP1, VN1R13P, RPS17P17, RP11-440L16.1, AL356289.1, OR1C1, RP11-748L13.7, RP11-77G22.2, KIR3DL1, LCE2B, CCR3, VN1R69P, OR7E87P, CTAGE13P, AC026150.6, RP11-254A17.1, RP11-428P16.2, FCAMR, ANO7L1, AC002984.2,
ADAM3B, RP11-569D9.5, SLC25A15P3, RP11-284H12.1, RP11-578F21.13, RP11-118N24.2, RP1-197J16.1, RPL17P45, CACNA1G, MTND4LP31, IFNWP9, TXNRD3, IFNA4, KPLCE, AC007618.3, ACTL6B, CTC-233O10.1, OR2Q1P, OR1S1, TRAV8-5, IGHV3-37, RP11-62G11.1, KRT71, GZMB, GOLGA6L4,
RP11-680G24.1, CTF2P, CBX1P4, CROCC2, RP11-179G8.1, PRAMEF7, MTND3P24, AC012493.1, PRAMEF32P, CTD-2033D24.2, RP11-382B18.6, RP11-430H12.2, SIN3B, AC011515.2, MRPL9P1, RP11-707M1.9, RP11-219I21.1, OR5H1, OR10H3, RP11-419L20.2, SRRT, RP4-775C13.2, FGFRL1, EPX, YBX3P1,
RP11-727A23.8, AC092159.1, RP11-362B23.1, IGKV2D-36, SIGLEC5, NBPF21P, CTD-2501B8.5, RP11-367J7.4, TMEM207, SLC39A7, DISP3, RPL7AP15, OR6X1, DUOXA2, ASTN1, BTBD17, FOXE3, NANOGP6, RPSAP64, DNAJA1P2, RPL23AP27, GSX1, RP11-344G13.2, ARL2BPP5, TAS2R2,
SAGE4P, CCDC188, LCE6A, ATG16L2, RP11-376N17.4, SERTM2, RP11-335F8.2, CUBNP2, H1-8, SPACA3, GABRG1, TGM6, IFNA12P, AC092638.1, ELAVL4, DUX4L31, AC114760.1, RP11-335E8.1, IGKV1D-35, RP11-552J9.12, GJC1, MT3, TIMM17BP1, GOLGA6L3P, AC105342.1,
OR52B4, RPL7AP72, SSX9P, ZNF114P1, CTD-2302E22.1, RP11-481A20.8, RP5-1118D24.2, RP11-25P11.2, OR7E160P, MTND3P17, OR11M1P, RP11-432M8.3, TEX46, RP11-593F5.1, UQCRFS1P3, GNG5P3, ARL2BPP2, SOCS5P4, MTND2P11, H2AB1, RARRES2P3, RPL31P57, MAN1A2P1, SUMO2P19, OVOL3
